Hyperlipidemia due to hepatic triacylglycerol lipase deficiency
Homo sapiens, Orphanet rare diseases and associated genes

A rare hyperalphalipoproteinemia characterized by elevated plasma cholesterol and triglyceride (TG) levels with a marked TG enrichment of low- and high-density lipoproteins (HDL), presence of circulating beta-very low density lipoproteins and elevated HDL cholesterol levels, in the presence of a very low, or undetectable, postheparin plasma hepatic lipase activity. Premature atherosclerosis and/or coronary heart disease may be associated.

Identifier: ORPHA:140905
Parent terms: is a Rare hyperlipidemia

Associated genes (1):
- LIPC (lipase C, hepatic type): disease-causing germline mutation(s), PMID:1301939
